Set: hsa-miR-107
Species: Homo sapiens
Database: Harmonizome dataset TargetScan Predicted Nonconserved microRNA Targets
Link: http://www.targetscan.org/cgi-bin/targetscan/vert_70/targetscan.cgi?mirg=hsa-miR-107
Set type: microRNA
Association: target gene-microRNA associations predicted using nonconserved miRNA seed sequences
Measurement: association by computational motif search

Genes (363):
SPG21, DCTN5, SH3TC2, HTATIP2, ATP13A4, LOC100130357, BHLHE40, TCAF2, NEIL1, SPATA31J1, PTH2R, NUDCD2, ADAM7, TTC9, PTCHD3, CDKN1C, HSD17B13, RHBDD1, BST1, C5orf47, PAWR, OTUD7B, CHD2, ANKMY2, RPL34,
PGAM5, ZNF662, SLC23A1, B3GALT4, GLIS3, ALDH8A1, GTPBP10, DCAF12L2, RNF13, SKIC8, IFIT1B, CKMT1B, SYNJ1, CKMT1A, PRKAG3, RIBC1, ARHGAP18, FMC1, HAUS5, MIF4GD, BTN1A1, S1PR3, ODF2, C8orf34, PIK3AP1,
RFC5, LINC02915, TNFSF10, KIF2B, SEPTIN8, ALG9, PATE2, CCDC50, CCDC198, MICB, RNASEL, CRYBG1, CHAD, CNIH3, KRT78, SRGAP2, DHX33, GALR1, COL4A3, IL16, COL4A4, FBN1, PTPRC, PSMD3, ZNF592,
PANX3, GFOD1, TMEM135, PRSS12, ALG2, TMEM71, GPR183, SLC6A5, USP28, ANGPTL8, ZNF382, ZNF90, ZHX1, ZNF780A, CAV3, ZNF880, TMPRSS13, PNPLA2, MCM7, CASP3, AKAP5, LCN15, TRIM10, KCTD7, VDAC2,
DVL1, NUS1, HERC4, ADGRL3, ABCB5, SERF2, CYTH4, SERPINB5, AP1S2, CCL13, TMEM138, PRPS2, AADACL3, RAB22A, MYH11, UBR4, MED20, HSD17B12, MYBL1, RNLS, TARBP2, TECPR2, LFNG, YRDC, MCHR2,
FNDC4, SH2D4B, GCC2, ZNF526, DRD1, GNA15, CAPN12, ZNF680, C15orf40, LONRF1, HMGCS2, TNF, WNK3, SRSF3, SMIM3, GOSR2, IARS1, GNAT1, BNIP3, ASB10, PLAGL1, LRRC61, TMC7, PTPRD, APOBEC3D,
NDUFC2, MYEOV, SLAMF1, JPH2, SOCS4, SAMD13, TRIP11, LRRC75A, FBXO34, PHF20L1, SLC38A9, MOB2, CERS3, GLS, DGKD, APOBEC3C, PDK3, SAV1, SLC15A4, ZNF223, ARF6, WDR36, NMD3, IL10RB, RGPD6,
RGPD4, RGPD8, ZNF624, CREB3, MTCL3, TK2, HORMAD2, DSC3, ABCA5, RGPD5, RNMT, TRIM59, ADNP, KIAA0408, FCGR2B, POU4F2, RDH11, ZNF778, MRPS16, LRIF1, MCFD2, TRIM14, TUBGCP3, MC2R, KANK4,
OTOGL, CLCN3, CCDC83, PDCD11, RAD51D, IL15, ITGBL1, PSMC2, DAPP1, TBCEL, CNPY1, ABHD12, PGRMC2, CREB3L3, AGPAT3, MITF, LY9, PLD2, NHLRC2, SDHAF4, NPR3, SAYSD1, EXT2, NAALADL2, STAG3L4,
GLUD2, CRYBG2, CFAP92, STARD7, RPS6KA6, BMX, EIF5, CWC15, GRAMD2A, GCC1, IGSF23, CA2, ZNF839, CYB5D1, SMC5, AMTN, KAT7, ARL11, LINC02898, DPH6, SEL1L3, TIMCC, DAZL, PCDHA9, SPDYE3,
ACOX1, TMEM33, NPY2R, TAF5, IL1RAP, LINC02908, TPRG1, STEAP1B, PILRB, INSL5, RAPGEF6, TLR4, TRAPPC1, SAG, SNAP47, ZNF606, KCNK10, CCNG2, SPATA13, MTNAP1, CCT5, LRRK2, SCN8A, COX15, PATJ,
GNAO1, SPON2, MIOS, ITM2C, GLT1D1, SLC2A14, SLC66A3, PTPN4, ESPN, IPO7, ITPRIP, ZNF548, SLC30A8, ZNF623, TMEM63A, PCSK6, CRHR2, LOC100130451, RGMB, DEF8, SDR42E1, PLD1, BCAP29, ACSBG2, DTHD1,
ZNFX1, GATC, EPHA7, SGO1, SACM1L, ZNF589, ZNF326, KCNG3, CEP162, TSEN2, FAM216B, ANO3, SLC3A1, GLYATL3, ST6GAL1, BCLAF1, DIP2C, IL36B, LATS1, GCNT3, SUFU, SIRT5, CT55, POU2AF2, IP6K3,
PPIL4, PTEN, GSTCD, SCN1A, PIGB, HOXD13, XDH, GATAD2A, TSPYL5, DYNLT3, YARS2, RPP30, C1QL3, TRPM8, RAB40AL, DNAJC12, DNAJB4, SEMA6D, ACER3, IL18BP, CARINH, CNN3, DUSP28, TTYH2, ZNF286A,
ZBED2, CDHR1, ZNF705A, CCDC32, AKIRIN2, TM4SF1, ZSCAN31, PLEKHA1, PATE4, ATF6, C2orf42, STAMBPL1, POLD3
